Organism: Homo sapiens
Source: Enrichr library ProteomicsDB 2020
Set type: proteins with high abundance in a cell line or tissue by mass spectrometry
Resource: https://www.proteomicsdb.org/

Genes (238):
ATP1A3 SARS1 CPNE2 USP40 LSM5 EEF1A2 CYB561 THY1 TIMP3 DNAJC6 F2 RPSA ASPM ENO2 FDPS UBE2T TUBB2B ABI2 PDE3B ITGA1 PAM TTC21B ZBTB2 CNRIP1 GRAMD4
SF3B5 PRDX2 NEFM IGFBP5 ASF1A C2orf72 DDC YWHAQ C1orf122 PPIA CRELD1 NEFL EI24 SCG2 AHDC1 NDUFAB1 LUC7L3 STRA6 CDC26 CCDC126 MB21D2 SYNM CTPS1 MTNAP1 PHF21A
CLGN IPO13 DHX9 MAGOHB SIGMAR1 DPY19L1 ADAT1 BZW2 MANSC1 TFPI2 INA KHDRBS3 SLC7A2 FBXW11 TMEM9 ZMYM2 B3GALT6 CHN1 TNRC6C CSPP1 FECH VARS1 HNRNPA2B1 RAB3A SLC6A6
DLAT FBXO30 KDM6A SNX14 PLXNA2 RPL30 GDPD1 CASZ1 DVL3 NAPB HNRNPH1 ALYREF MTCH2 TMEM43 ISOC1 HNRNPLL HNRNPDL LMTK2 PHF12 REST COX16 TRERF1 LATS1 PRC1 PLAT
IFT46 VHL ATP6V1F PANX1 RGL2 METAP2 MAPT ARHGAP39 GAL RBSN UQCR10 IPO7 CSNK2A1 HDAC2 HNRNPD POLI ABCA3 CEP44 HSD17B11 FUS CPNE8 SRP14 SEC13 MYO1B RPS6KC1
NRCAM RPS27A GAP43 LARP6 LPIN1 TMEM38B MGAT5 ARVCF XRCC6 KATNAL1 PCGF3 TBPL1 VPS26B CORO2A BCOR CNIH4 FAAP100 SYT1 DYNC1LI1 TUBB3 GNAO1 ABCB1 RPL14 PRDX4 DPYSL2
CACNA2D1 MYL6B SEPTIN2 PABPN1 STON2 VTN SYNPO2 MAP1A FCER1G SENP6 CEP41 CBFA2T2 MAPK8IP3 EEF1B2 ZC3HAV1L SEZ6L2 CYB5A PRCP TPCN1 ALG3 TNRC18 COX6A1 TMEM87A ACE TPT1
RNASEH1 NEDD4 SNX3 NCAM1 MAP1B KIF5C FSCN1 EML4 BRAF LYST GDI1 BSCL2 SNX7 YY1AP1 ROMO1 ANP32E CERS2 CKS2 OXA1L GTF2IRD1 SREBF2 MXRA7 GNG4 CCND1 ITGB8
EVI5 EPC1 ARL6 NDEL1 BARD1 PDLIM5 TUBB8 RPS12 ERGIC2 L1CAM H1-5 CDAN1 DIABLO TMT1A SEPTIN11 EMC9 SERPINF2 WASL UCHL1 FBXO11 RBP1 CHGB CISD1 MAOA NEDD8
GPX7 GPC6 H4C9 DEGS1 VGF SORBS1 PTK2 SERPINC1 CNTN1 SIK2 TTLL12 STARD13 GPBP1

Set: Neuroblastoma SK-N-BE BTO:0002696 12h P003961-1
